Organism: Xenopus laevis
Source: Gene Ontology annotations
Aspect: biological process
Evidence codes: ISS sequence or structural similarity

Genes annotated directly (1):
- nudt19.L (nudix hydrolase 19 L homeolog): acts upstream of or within, ISS

GO term: succinyl-CoA catabolic process
The chemical reactions and pathways resulting in the breakdown of succinyl-CoA.
Identifier: GO:1901289
Synonyms: succinyl-CoA breakdown; succinyl-CoA catabolism; succinyl-CoA degradation
Parent terms: is a succinyl-CoA metabolic process; is a sulfur compound catabolic process; is a purine-containing compound catabolic process; is a nucleoside phosphate catabolic process
